# polyprenyldihydroxybenzoate methyltransferase activity

Organism: Sus scrofa
Source: Gene Ontology annotations
Aspect: molecular function
Evidence codes: IEA electronic annotation

Catalysis of the reaction: a 3,4-dihydroxy-5-all-trans-polyprenylbenzoate + S-adenosyl-L-methionine = a 3-methoxy,4-hydroxy-5-all-trans-polyprenylbenzoate + S-adenosyl-L-homocysteine + H+.

Genes annotated directly (1):
- COQ3 (coenzyme Q3, methyltransferase): enables, IEA

Identifier: GO:0010420
Synonyms: 3,4-dihydroxy-5-polyprenylbenzoic acid O-methyltransferase activity
Parent terms: is a S-adenosylmethionine-dependent methyltransferase activity
